Nalbuphine Action Pathway
Rattus norvegicus, SMPDB, Enrichment Map gene sets

Identifier: SMP0000691
Note: members projected from human orthologs

Genes (28):
- Atp1a2 (ATPase Na+/K+ transporting subunit alpha 2)
- Grin2a (glutamate ionotropic receptor NMDA type subunit 2A)
- Slc6a2 (solute carrier family 6 member 2)
- Drd1 (dopamine receptor D1)
- Oprk1 (opioid receptor, kappa 1)
- Adra1a (adrenoceptor alpha 1A)
- Scn10a (sodium voltage-gated channel alpha subunit 10)
- Htr1a (5-hydroxytryptamine receptor 1A)
- Pcsk2 (proprotein convertase subtilisin/kexin type 2)
- Fxyd2 (FXYD domain-containing ion transport regulator 2)
- Atp1a3 (ATPase Na+/K+ transporting subunit alpha 3)
- Atp1b1 (ATPase Na+/K+ transporting subunit beta 1)
- Slc6a4 (solute carrier family 6 member 4)
- Grin1 (glutamate ionotropic receptor NMDA type subunit 1)
- Cacna2d2 (calcium voltage-gated channel auxiliary subunit alpha2delta 2)
- Atp1b2 (ATPase Na+/K+ transporting subunit beta 2)
- Atp1b3 (ATPase Na+/K+ transporting subunit beta 3)
- Cacnb1 (calcium voltage-gated channel auxiliary subunit beta 1)
- Atp1a1 (ATPase Na+/K+ transporting subunit alpha 1)
- Kcnd2 (potassium voltage-gated channel subfamily D member 2)
- Atp1a4 (ATPase Na+/K+ transporting subunit alpha 4)
- Slc6a3 (solute carrier family 6 member 3)
- Scn1b (sodium voltage-gated channel beta subunit 1)
- Pomc (proopiomelanocortin)
- Oprm1 (opioid receptor, mu 1)
- Chrnb2 (cholinergic receptor nicotinic beta 2 subunit)
- Chrna4 (cholinergic receptor nicotinic alpha 4 subunit)
- Cacna1a (calcium voltage-gated channel subunit alpha1 A)
